# orexin/hypocretin signaling pathway via orexin/hypocretin receptor 1

Organism: Homo sapiens
Source: Rat Genome Database Pathway Ontology annotations
Evidence codes: ISO sequence orthology

Orexin/hypocretin signaling through receptor 1 couples to Galphaq class of G proteins. Orexin/hypocretin receptor 1 primarily binds orexin A. Orexin A and B are derived from prepro-orexin precursor.

Genes annotated directly (3):
- HCRTR1 (hypocretin receptor 1): ISO PMID:12890892
- GNAQ (G protein subunit alpha q): ISO PMID:12890892
- HCRT (hypocretin neuropeptide precursor): ISO PMID:12890892

Identifier: PW:0000585
Parent terms: is a orexin/hypocretin signaling pathway
